Organism: Homo sapiens
Source: miEAA, GO Annotations indirect mature

microRNAs (208):
hsa-miR-764, hsa-miR-3934-5p, hsa-miR-4779, hsa-miR-454-3p, hsa-miR-1207-5p, hsa-miR-6807-5p, hsa-miR-1208, hsa-miR-520b-3p, hsa-miR-7855-5p, hsa-miR-660-3p, hsa-miR-655-5p, hsa-miR-302a-3p, hsa-miR-6514-3p, hsa-miR-149-3p, hsa-miR-4524b-3p, hsa-miR-516b-3p, hsa-miR-3150b-3p, hsa-miR-3118, hsa-miR-3689f, hsa-miR-6889-5p, hsa-miR-4295, hsa-miR-6791-5p, hsa-miR-4271, hsa-miR-519a-3p, hsa-miR-4728-5p,
hsa-miR-5581-3p, hsa-miR-4765, hsa-miR-125a-3p, hsa-miR-6865-5p, hsa-miR-6799-5p, hsa-miR-7106-5p, hsa-miR-30c-1-3p, hsa-miR-411-5p, hsa-miR-6780a-5p, hsa-miR-222-3p, hsa-miR-3619-5p, hsa-miR-3127-3p, hsa-miR-130b-3p, hsa-miR-301b-3p, hsa-miR-520e-3p, hsa-miR-6783-5p, hsa-miR-6864-5p, hsa-miR-2113, hsa-miR-30b-3p, hsa-miR-3925-3p, hsa-miR-890, hsa-miR-4668-5p, hsa-miR-4746-5p, hsa-miR-4676-3p, hsa-miR-6846-5p,
hsa-miR-5193, hsa-miR-3666, hsa-miR-378a-5p, hsa-miR-4736, hsa-miR-6848-5p, hsa-miR-98-5p, hsa-miR-31-5p, hsa-miR-4659b-5p, hsa-miR-520c-3p, hsa-miR-4446-5p, hsa-miR-1827, hsa-miR-301a-3p, hsa-miR-6734-3p, hsa-miR-134-5p, hsa-miR-7162-5p, hsa-miR-6883-5p, hsa-miR-542-5p, hsa-miR-130a-3p, hsa-let-7e-5p, hsa-miR-6832-3p, hsa-miR-4763-3p, hsa-miR-4784, hsa-miR-6788-5p, hsa-miR-744-5p, hsa-miR-2355-5p,
hsa-miR-3689e, hsa-miR-761, hsa-miR-7515, hsa-miR-6785-5p, hsa-miR-4524a-3p, hsa-miR-5586-3p, hsa-miR-1292-3p, hsa-miR-4751, hsa-miR-6882-3p, hsa-miR-6756-3p, hsa-miR-452-5p, hsa-miR-323a-5p, hsa-miR-214-5p, hsa-miR-4292, hsa-miR-6836-5p, hsa-miR-99b-3p, hsa-miR-372-3p, hsa-miR-6764-5p, hsa-miR-302b-3p, hsa-miR-4689, hsa-miR-99a-3p, hsa-miR-5010-3p, hsa-miR-4724-5p, hsa-miR-6805-5p, hsa-miR-5692a,
hsa-miR-3606-3p, hsa-miR-4439, hsa-miR-3667-3p, hsa-miR-4504, hsa-miR-22-3p, hsa-miR-4294, hsa-miR-302e, hsa-miR-373-3p, hsa-miR-377-5p, hsa-miR-6761-5p, hsa-miR-298, hsa-miR-876-3p, hsa-miR-670-5p, hsa-miR-4513, hsa-miR-6780b-5p, hsa-miR-513c-3p, hsa-miR-892c-3p, hsa-miR-548e-5p, hsa-miR-92a-1-5p, hsa-miR-302d-3p, hsa-miR-4441, hsa-miR-214-3p, hsa-miR-4329, hsa-miR-26b-5p, hsa-miR-590-3p,
hsa-miR-6124, hsa-miR-7150, hsa-miR-4693-3p, hsa-miR-6754-5p, hsa-miR-4267, hsa-miR-30c-2-3p, hsa-miR-6132, hsa-miR-4691-5p, hsa-miR-3689b-5p, hsa-miR-4526, hsa-miR-4270, hsa-miR-6858-5p, hsa-miR-542-3p, hsa-miR-1273h-5p, hsa-miR-6825-5p, hsa-miR-4785, hsa-miR-6815-5p, hsa-miR-103b, hsa-miR-6790-3p, hsa-miR-513a-3p, hsa-miR-3174, hsa-miR-3689b-3p, hsa-miR-520a-3p, hsa-miR-4283, hsa-miR-634,
hsa-miR-3158-3p, hsa-miR-3689a-5p, hsa-miR-3179, hsa-miR-4425, hsa-miR-6857-3p, hsa-miR-6845-3p, hsa-miR-218-5p, hsa-miR-2682-3p, hsa-miR-4539, hsa-miR-4735-5p, hsa-miR-4775, hsa-miR-4501, hsa-miR-5009-3p, hsa-miR-1294, hsa-miR-302c-3p, hsa-miR-548p, hsa-miR-6832-5p, hsa-miR-3136-5p, hsa-miR-4725-3p, hsa-miR-6086, hsa-miR-4790-3p, hsa-miR-144-5p, hsa-miR-6777-5p, hsa-miR-7-5p, hsa-miR-6749-3p,
hsa-miR-6821-3p, hsa-miR-6872-3p, hsa-miR-887-5p, hsa-miR-5586-5p, hsa-miR-4696, hsa-miR-4708-3p, hsa-miR-4704-3p, hsa-miR-6510-5p, hsa-miR-6796-3p, hsa-miR-6828-5p, hsa-miR-4308, hsa-miR-16-1-3p, hsa-miR-6779-5p, hsa-miR-520d-3p, hsa-miR-326, hsa-miR-4710, hsa-miR-519c-3p, hsa-miR-6792-3p, hsa-miR-1915-3p, hsa-miR-4659a-5p, hsa-miR-6781-3p, hsa-miR-3689c, hsa-miR-4433b-3p, hsa-miR-320a-3p, hsa-miR-4316,
hsa-miR-1236-5p, hsa-miR-3689a-3p, hsa-miR-516a-3p, hsa-miR-6855-3p, hsa-miR-6826-3p, hsa-miR-4251, hsa-miR-6811-3p, hsa-miR-519b-3p

microRNA set: glycosylphosphatidylinositol-N-acetylglucosaminyltransferase (GPI-GnT) complex (GO:0000506)
